Compounds and their targets, Probes & Drugs
Organism: Homo sapiens
Each line gives the genes, then the name.

ITK (biochemical pActivity 6.7); BTK (covalent; biochemical pActivity 9.15); EGFR (biochemical pActivity 8.96) -> PD225122
ITK (biochemical pActivity 6.91); EGFR (biochemical pActivity 8.04); BTK (covalent; biochemical pActivity 7.75) -> PD225119
ITK (biochemical pActivity 6.92); BTK (covalent; biochemical pActivity 8.57); EGFR (biochemical pActivity 8.29) -> PD225121
ITK (biochemical pActivity 6.95); EGFR (biochemical pActivity 7.74); BTK (covalent; biochemical pActivity 8.51) -> PD225117
ITK (biochemical pActivity 8.52) -> PD129450
ITK (cellular pActivity 6.9); CRBN (cellular pActivity 6.45) -> PD215862
ITK (cellular pActivity 6.98); CRBN (cellular pActivity 6.97) -> PD215872
ITK (cellular pActivity 7.33); CRBN (cellular pActivity 7.03) -> PD215870
ITK (cellular pActivity 7.49) -> PD215845
ITK (cellular pActivity 7.53); CRBN (cellular pActivity 7.53) -> PD215886
ITK (cellular pActivity 7.6); CRBN (cellular pActivity 7.49) -> PD215825
ITK (cellular pActivity 7.81) -> PD215866
ITK (cellular pActivity 8.05); CRBN (cellular pActivity 8.05) -> PD215878
ITK (cellular pActivity 8.15) -> PD215876
ITK (cellular pActivity 8.28); CRBN (cellular pActivity 8.28) -> PD215874
ITK (cellular pActivity 8.44) -> PD215884
ITK (covalent) -> PD139462
ITK (covalent) -> PD139464
ITK (covalent) -> PD139469
ITK (covalent) -> PD139471
ITK (covalent) -> PD139473
ITK (covalent) -> PD139479
ITK (covalent; biochemical pActivity 4.19) -> PD139485
ITK (covalent; biochemical pActivity 5.12) -> PD139466
ITK (covalent; biochemical pActivity 5.73; cellular pActivity 6.29); KCNH2 (biochemical pActivity 5.75); BTK (biochemical pActivity 7.92) -> PD139475
ITK (covalent; biochemical pActivity 6.43; cellular pActivity 6.43) -> PD170024
ITK (covalent; biochemical pActivity 6.54); BTK (biochemical pActivity 6.0) -> PD170046
ITK (covalent; biochemical pActivity 6.65); BTK (biochemical pActivity 5.87) -> PD170043
ITK (covalent; biochemical pActivity 6.81) -> PD170039
ITK (covalent; biochemical pActivity 6.95) -> PD170037
ITK (covalent; biochemical pActivity 7.0); BTK (biochemical pActivity 5.98) -> PD139483
ITK (covalent; biochemical pActivity 7.08) -> PD170034
ITK (covalent; biochemical pActivity 7.08); BTK (biochemical pActivity 6.04) -> PD170044
ITK (covalent; biochemical pActivity 7.11); BTK (biochemical pActivity 6.54) -> PD170054
ITK (covalent; biochemical pActivity 7.15; cellular pActivity 7.16) -> PD139481
ITK (covalent; biochemical pActivity 7.19); BTK (biochemical pActivity 7.16) -> PD170053
ITK (covalent; biochemical pActivity 7.21); BTK (biochemical pActivity 6.35) -> PD170062
ITK (covalent; biochemical pActivity 7.24); BTK (biochemical pActivity 6.59) -> PD170055
ITK (covalent; biochemical pActivity 7.24); BTK (biochemical pActivity 7.15) -> PD170042
ITK (covalent; biochemical pActivity 7.26; cellular pActivity 7.26); JAK3 (cellular pActivity 7.21) -> PD170033
